GO term: defense response to fungus
Species: Caenorhabditis elegans
Database: Gene Ontology annotations
Description: Reactions triggered in response to the presence of a fungus that act to protect the cell or organism.
Identifier: GO:0050832
Synonyms: defence response to fungi; defence response to fungus; defense response to fungi
Parent terms: is a defense response; is a response to fungus
Child terms with annotated genes: antifungal innate immune response (6)
Aspect: biological process
Evidence codes: IDA direct assay; IEA electronic annotation; IEP expression pattern; IMP mutant phenotype

Genes annotated directly (28):
- cnc-2 (CaeNaCin (Caenorhabditis bacteriocin)): involved in, IMP PMID:19198592
- pmk-1 (Mitogen-activated protein kinase pmk-1): involved in, IMP (part of innate immune response) PMID:18394898; IMP (has input nlp-29; part of defense response to fungus; part of innate immune response) PMID:22470487; IEA
- nipi-4 (Protein nipi-4): involved in, IMP PMID:22470487
- tpa-1 (Protein kinase C-like 1): involved in, IMP PMID:19380113; IMP PMID:22470487
- gpa-12 (Guanine nucleotide-binding protein alpha-12 subunit): involved in, IMP PMID:19380113; IMP PMID:22470487
- cnc-5 (CaeNaCin (Caenorhabditis bacteriocin)): involved in, IMP PMID:19198592
- cnc-4 (CaeNaCin (Caenorhabditis bacteriocin)): involved in, IMP PMID:19198592
- cnc-6 (CaeNaCin (Caenorhabditis bacteriocin)): involved in, IEP PMID:15048112
- abl-1 (F-actin binding domain-containing protein;Tyrosine-protein kinase;Tyrosine-protein kinase abl-1): involved in, IMP PMID:21399680
- lys-7 (Lysozyme-like protein 7): involved in, IMP PMID:21399680
- dcar-1 (G-protein coupled receptors family 1 profile domain-containing protein): involved in, IMP (occurs in hypodermis) PMID:25086774
- rack-1 (Small ribosomal subunit protein RACK1): involved in, IMP PMID:19380113
- pkc-3 (Protein kinase C-like 3): involved in, IMP PMID:19380113
- sek-1 (Dual specificity mitogen-activated protein kinase kinase sek-1): involved in, IMP PMID:22470487
- nlp-33 (Neuropeptide-like protein 33): involved in, IEP PMID:15048112
- sma-6 (Serine/threonine-protein kinase receptor sma-6): involved in, IMP PMID:19198592
- nsy-1 (Mitogen-activated protein kinase kinase kinase nsy-1;mitogen-activated protein kinase kinase kinase): involved in, IMP PMID:22470487
- nipi-3 (Protein nipi-3): involved in, IMP (part of innate immune response) PMID:18394898; IMP PMID:22470487
- sta-2 (Signal transducer and activator of transcription b): involved in, IMP PMID:22470487
- nlp-31 (QWGYGGY-amide): involved in, IDA PMID:15048112
- sma-3 (Dwarfin sma-3): involved in, IMP PMID:19198592
- daf-4 (Cell surface receptor daf-4;Serine/threonine-protein kinase receptor;receptor protein serine/threonine kinase): involved in, IMP PMID:19198592
- dbl-1 (Protein dbl-1): involved in, IMP PMID:19198592
- tir-1 (ADP-ribosyl cyclase/cyclic ADP-ribose hydrolase;NAD(+) hydrolase tir-1;Sterile alpha and TIR motif-containing protein 1): involved in, IMP PMID:15048112; IMP (part of innate immune response) PMID:18394898
- cnc-1 (CaeNaCin (Caenorhabditis bacteriocin)): involved in, IMP PMID:19198592
- rga-6 (Rho-GAP domain-containing protein): involved in, IMP PMID:21399680
- bli-3 (Dual oxidase 1): involved in, IMP PMID:25909649
- cnc-11 (CaeNaCin (Caenorhabditis bacteriocin)): involved in, IMP PMID:19198592

Further genes annotated to more specific terms (1):
nlp-29
